Organism: Rattus norvegicus
Source: miEAA, KEGG mature

microRNAs (3):
- rno-miR-132-3p
- rno-miR-139-5p
- rno-miR-378a-3p

microRNA set: Systemic lupus erythematosus
